# regulation of jnk cascade

Organism: Homo sapiens
Source: Harmonizome dataset GO Biological Process Annotations 2015
Set type: biological process

Any process that modulates the frequency, rate or extent of signal transduction mediated by the JNK cascade. (Gene Ontology, GO_0046328)

Genes (149):
MAP4K1, TNXB, SERPINB3, GADD45A, DNAJA1, IL1A, PRKN, TAOK3, MDFIC, HRAS, PPEF2, DIXDC1, PER1, F2RL1, PLCB1, PINK1, SH3RF1, DAXX, GADD45B, PTK2B, EDA2R, TNFSF11, MECOM, ULK4, TLR6,
CCN2, GADD45G, CARD9, CCL19, FZD8, FZD5, PAFAH1B1, MAP3K4, SERPINF2, MAP3K20, PAK1, NOX1, TIRAP, TRAF4, TRAF2, FZD10, GSTP1, SFRP2, PDCD4, MAP2K7, MAP3K1, DVL2, SYK, AXIN1, MAP3K7,
TAOK2, MAP3K11, DACT1, VANGL2, MAPK8IP1, TNIK, ZNF675, MAGI3, IL1RN, DAB2, FZD7, IL1B, FLT4, MAP3K10, TAOK1, HDAC3, LTBR, MAPK8IP2, EPHB1, MARVELD3, MDFI, TNFRSF11A, ANKRD6, SDCBP, FZD4,
RIPK2, EDN1, DAB2IP, TLR4, WNT5A, TRAF6, UNC5CL, MAP4K4, AIDA, DUSP19, GAB1, MEN1, DUSP22, MAP3K2, EPHA4, HIPK3, MAPK8IP3, MAP2K4, AMBP, WNT7B, TLR3, NOD2, FKTN, COPS5, AKT1,
BIRC7, DUSP10, SFRP5, FGF19, CCR7, ZNF622, NOD1, RIPK1, SFRP1, CDC42, CCL21, WNT7A, FCER1A, PYCARD, MAP4K5, TNF, WNT16, TLR9, RAP2A, MAPK9, SASH1, STK3, HIPK2, TP73, DBNL,
MAP3K5, ZEB2, ITCH, CD27, HACD3, MAP4K2, DVL3, NCOR1, IGF1R, MINK1, NRK, PKN1, TPD52L1, DUSP15, MUL1, MAP3K9, ZMYND11, ERCC6, GRIK2, SPAG9, MAP3K21, DUSP3, GPS2, MAP3K6

Link: http://amigo.geneontology.org/amigo/term/GO:0046328
